# ZNF429 (zinc finger protein 429)

Organism: Homo sapiens
Source: ChEA3 tissue library, pancreas
Content: genes co-expressed with the factor in samples of this tissue

Co-expressed genes (300):
ZNF493, LRRC74B, DPY19L2P2, SLC47A2, RP11-646I6.3, COL28A1, C10orf71, RP11-484L7.2, CCSER1, CNGB1, AGBL1, RGSL1, CFAP54, NAV3, GPR137C, DELEC1, RP11-308D16.2, DMBT1L1, NEDD4, ACADSB, ADGB, VWA3B, ZNF80, REDIC1, RP11-484L7.1,
MOBP, CCDC30, HLA-DQA1, XKR4, PXYLP1, USP17L7, OR2A9P, CORIN, TECRL, OTOA, CYSLTR1, ZNF91, ZNF675, TARM1, PTCHD1, CTCFL, ANKRD30B, KLHL33, EFCAB12, PRDM5, KASH5, B4GALNT2, ZNF426, CCDC148, GOLGA8R,
ZNF670-ZNF695, ACSM2B, MGAT4C, C5orf63, GRM7, SEC14L3, MYT1L, ZNF638, ABCA9, GYG2P1, ZNF333, MED9, RP11-638I8.1, MTRFR, MAS1, ALG11, RDH16, GRIN2B, ASB4, ADH4, ZC3H11D, MYO5BP3, POLR1HASP, KCNV1, TRMT9B,
SHISA9, ZNF480, GOLGA6L4, SLC1A6, C10orf105, KIAA2012, SAG, TMEM192, SPMIP8, MYO15A, TBX4, RP11-10O17.1, WDR17, GPR26, ERVFRD-1, LECT2, TEX9, ZNF585A, HTRA4, SIGLEC8, DDHD1, SLC2A5, GARRE1, TAF1L, C4orf36,
KIF6, RP11-74M13.4, NXNL2, ARHGAP28, MARCKSL1P2, IRAK1BP1, RP11-455G16.1, GOLGA2P11, SLC5A5, FPGT-TNNI3K, ZNF737, CFAP92, RP11-863N1.4, STAC2, EFCAB10, TOGARAM2, HYKK, NEGR1, LGSN, RALGAPA1, PHF2P2, ZDHHC15, ZNF43, SPEF2, CDH8,
LPO, CACNB4, ST8SIA5, KCNG4, RGR, SPATA31G1, TCEANC2, FGF13, IGFL4, FAM169BP, RP11-157L3.11, GLB1L3, ZNF470, RP11-9J18.1, SLC22A25, INO80C, CHRM5, RP11-536C10.21, RP11-307A17.2, CDKL5, LINC02898, WDPCP, STK33, SULT1C5P, CPN2,
NTRK3, TTC39B, AKR1B15, AC105342.1, KLRD1, TIGD1, EPS15P1, WHAMMP2, RP1-274L7.4, CLN5, PCDHA4, OR2T27, ZNF568, RP11-358L22.2, SIAH3, RP11-124L9.2, PRDM7, SBF1P1, MCF2L2, USP6, ANKRD20A19P, ANKS1B, HTN1, THUMPD1, RP5-1063M23.3,
CECR7, ABCA6, C12orf76, KCNB1, ZNF766, CSPG4P12, ERVW-1, MRO, RP5-1000K24.2, ZKSCAN3, CCDC125, CCL16, USP17L2, GALR1, KYNU, AC008132.13, RP11-680E19.1, ACSM2A, KCTD19, ACSBG1, ZNF773, RP11-98J23.1, AL023806.1, PARP15, TPH2,
ZNF141, HNRNPA1P54, ATG7, SPATA17, ZBTB8B, IGKV2D-14, CRYBB2P1, CYB5R4, GOLGA6L22, OR4A21P, GLIPR1L2, APOL4, ZNF200, CLN8, HELB, LHX9, LINC00680, CYP11A1, TCTN1, POU2AF1, ZNF506, ASPA, PDE6A, GAGE1, CFAP69,
AC002523.1, OLA1P3, ZNF788P, OR4K16P, CYB5R5, EYS, RP11-226E21.4, SLC27A5, RP11-169L17.3, KIN, TRIM72, HTN3, SLC24A2, MAGI2, SLC24A4, CYP4A11, ATXN3, CFAP251, AC008072.1, OR9G3P, CSMD1, ZNF99, KIR3DX1, EFHC1, FAM221A,
CA5A, LILRB5, GRAMD4P7, SHC4, SNX27, GADL1, SFTPB, UTS2B, POM121L14P, GRM6, FBXO48, MCTP2, RP11-12A20.6, GSTO2, UGT8, OR7E94P, ZNF674, TMEM212, STPG2, SLCO1A2, ZNF562, PPIP5K2, RBFOX3, RARRES2P7, RYR3,
PATE4, KATNAL2, NOS2P3, POTEC, GSTM2, AGBL4, WDR87, LILRB4, CCDC27, ASB3, FTO, CHRNB4, CDC20B, RBM22P6, ZNF19, HLA-L, RP11-822E23.6, ZNF667, FYB2, CA5B, CALN1, SPATA31A7, SMAD2, ZNF519, OR8H1
